UDP-N-acetylglucosamine biosynthetic process (GO:0006048)
Drosophila melanogaster, FlyEnrichr library GO Biological Process GeneRIF

Set type: genes linked to the term through PubMed papers that mention both

Genes (9):
mmy 249869 brn 45938 Gale bnl Gfat1 botv egh
